Organism: Homo sapiens
Source: miEAA, TransmiR Transcription factors precursor

microRNAs (2):
- hsa-mir-17
- hsa-mir-20a

microRNA set: TAF15
